Organism: Pseudomonas aeruginosa PAO1
Source: Gene Ontology annotations
Aspect: biological process
Evidence codes: IBA biological aspect of ancestor; IEA electronic annotation

Genes annotated directly (1):
- PA2582 (hypothetical protein): involved in, IEA; IBA

Further genes annotated to more specific terms (21):
accD, efp, hfq, himA, himD, lepA, PA0168, PA1960, PA4005, PA4463, PA4595, pmpR, prfC, rmf, rplA, rplD, rplM, rppH, rsmA, selA, selB

GO term: post-transcriptional regulation of gene expression
Any process that modulates the frequency, rate or extent of gene expression after the production of an RNA transcript.
Identifier: GO:0010608
Synonyms: posttranscriptional regulation of gene expression
Parent terms: is a regulation of gene expression
Child terms with annotated genes: regulation of translation (19); regulation of RNA stability (3)
